Gene set: rostromedial tegmental nucleus
Species: Mus musculus (genes given as human orthologs)
Database: Harmonizome dataset Allen Brain Atlas Adult Mouse Brain Tissue Gene Expression Profiles
Set type: tissue
Association: gene-tissue associations by differential expression of gene across tissues
Measurement: gene expression by in situ hybridization

High expression (760):
TSSK4, SNAP25, DCC, AP2M1, CISH, UBE2J1, ST3GAL3, RNF152, NECAP1, LYNX1, FCF1, PDE3A, ELMO1, ROPN1L, KLHDC8A, BCKDHB, ZRANB1, GNAT2, CLCA2, SRGAP3, STARD10, CDCA7, CACYBP, TEX11, RGN,
CCDC124, SYNJ1, SWSAP1, BRWD1, BLOC1S4, BRMS1L, MAPK13, CARMIL2, ITGB3BP, SLC25A13, SHCBP1L, DNLZ, PFKM, SNX5, AMD1, GMPS, ACRBP, PPM1A, KLHDC3, TOR1AIP2, ALMS1, MNS1, TPMT, RAF1, BECN1,
USP48, INSL6, ATP6V1B2, IRX1, GLS, MFSD2B, SPTLC3, NDUFB9, HR, RPL37, MYOM3, FBXL17, NDUFS1, ANKRD24, CNBD2, SEMA3E, MCRIP1, LRP11, ANXA4, FGFR1, TTC3, IQCJ, PLGRKT, CXCL12, PPP1R3D,
CCT2, OSBPL5, ALLC, HCAR2, AKAP8, HSPA9, CACNG1, CAPNS1, NAPB, CNTNAP1, TUFM, PCMTD1, NINJ2, AP3B1, RAB5A, EPCAM, WDTC1, SNRPD2, SLC17A8, PPP4R1, SEPTIN3, ITGB5, ATG9B, FAM8A1, VPS52,
GDAP2, NME5, MAGEE1, MAPK8IP2, GRIK1, ATP5MC1, PBDC1, NT5C2, SLC30A1, LDB2, OPA1, ERAL1, SERPINA1, POP5, COX19, SDCBP, YWHAE, CDH23, ENPP5, SERPINA11, POLK, FGD5, CREBZF, NSUN6, EPHB3,
POU2AF3, WWP2, SLC16A12, TTC9, SLC12A3, IRX2, SOX5, SPP1, NUP54, TMEM25, GFOD1, RINT1, RABEPK, OR4Q3, TMEM127, BET1, PFKFB2, AP3S2, DDX3X, RAB3GAP1, KLRB1, RAB3A, THTPA, CHCHD5, RPGRIP1L,
SLC25A3, HDAC2, NDOR1, GTF3C2, IER3IP1, SIPA1L2, THG1L, VAPB, GRK2, LRRC66, STK3, MGAT5, HENMT1, EIF2B3, ALDH16A1, PLCH1, TBC1D8B, PEX14, SF3B2, DDX25, SPCS1, PHB2, GRHL2, MLANA, SRBD1,
SHOC2, PI15, COPG1, VPS29, TMEM258, AGMO, SNX6, DEPTOR, MCM3, NUP133, DNAJC1, SERPINA5, IFI35, VPS18, CLEC12A, FAM163A, CHP1, SLC2A6, SH2D7, NR1H4, GINS1, DPH2, COTL1, EEF1D, RTN4IP1,
LEP, RELA, OR13C8, ZHX1, CLTC, TMEM184B, BEX1, SLC2A2, TPI1, NANOG, TAS2R7, BARD1, PIK3R4, ATP6V1A, ADAMTS2, SLC35G2, ZDHHC5, ST6GALNAC4, PLOD1, RHOC, ATM, MICU2, FPGT, PDE8A, SRFBP1,
GALM, BCDIN3D, ANKS3, PDCD6, SCARB1, ATP6V1E1, DNAAF2, RAG2, INTS1, ZNF496, RAB30, B3GAT3, PPP1R3A, ITGB6, SMC2, ELF2, P2RX2, PKD1L2, BMX, LMF1, LTBP4, CD69, SPNS2, HOGA1, HSD17B7,
ZBTB14, RORC, CCNH, SVOPL, EMD, LMO4, YWHAQ, COG5, PRSS56, VSNL1, ARHGEF6, CNNM2, INTS3, ALX3, ADSS1, IGFBP5, ERCC5, DPT, SAMSN1, HORMAD1, DMAP1, BAP1, RALA, USF2, SLCO3A1,
PLAUR, GHRL, ZFP3, RTRAF, CNTN1, UBL5, MED19, TECR, SPSB1, PLEK2, TBX22, TYW5, MINPP1, EMC6, CALR3, MRPL45, GPT2, TPH2, CRYBA2, GPR22, C18orf54, EBI3, ID3, MAP1B, SPMIP9,
RARA, PDGFRL, GLB1L, GLRB, NUPR1, DPYSL2, SPATA7, NUDT15, CSTB, COLGALT1, JAK2, GFRA4, STK39, TTC1, ORAI1, SNRNP25, CHRNA5, PAX3, SFMBT1, SPMAP2L, TNFRSF14, OR1J1, MACROH2A2, ATP5PO, SLC6A4,
PAX7, AARS1, IL36B, PURG, ANKRD52, GTSE1, CLPTM1, AMBN, HOATZ, TMEM168, POLE3, DAPL1, C1orf162, TEX36, PDE6C, KIF5A, ACSL5, PRDM9, CDK15, RHBDL2, NUP210, PRDM2, DNAJC15, GLDN, CPM,
LDLRAP1, SERPINB8, NCKIPSD, FEZ2, NID1, MAP2K3, NDUFA9, PDLIM2, WFDC1, OR6K2, ATP5PF, SMOC1, VAPA, NRSN1, DYNC1H1, GGACT, GPR19, FIG4, MLST8, ART5, OSR2, CEP20, PLB1, TRIP11, UBQLN3,
SLU7, SPTB, AKR1B1, RMI1, PHKB, ZNF397, HSPA4, EXOC1, NMRAL1, KCNJ16, RFX7, APBA1, CASP6, OSER1, SLC25A43, SPOPL, IL13RA2, RPE65, PRDX2, MED8, MAP1LC3B, ZDHHC21, NDRG3, CNTRL, EGFLAM,
HOXA4, CCDC127, TWIST2, LTN1, PEX5, TRAPPC3, WTIP, FAM193A, PLD2, ALDH1A1, RASSF1, GARS1, UBASH3B, MRPL58, HINT2, GABRA6, DES, TSHZ2, PPP1R3F, RCAN3, MYD88, CHRDL1, MYO5C, BBS4, COMTD1,
TMLHE, VWF, ZSCAN20, COPS6, CRHR1, RPS7, UTF1, OS9, EIF3I, AUH, PRKN, KARS1, TMX2, COL12A1, HSPA4L, CSTF2, FAM47A, LMNA, ATP6V0A1, DDIAS, MAGEE2, PAICS, OR56A4, SOWAHB, HTR1A,
TMED4, USP24, CLEC1A, AURKA, HOPX, EMC9, UBXN11, ERMP1, ACTR1A, THUMPD2, PBK, C19orf44, REG3G, TMEM50B, ACO2, DOCK11, PELO, CLDN22, GFAP, ALOX12, ASCL2, NDUFB10, NRIP2, KLK14, VDR,
LIPT1, CLEC4M, FUT4, ANTKMT, POLR3A, FGF3, RAB9A, ATP5F1C, SPMAP1, HELQ, SLC25A41, DHPS, PCBP3, C1QTNF6, HACD4, SUCO, LPAR1, MGME1, SCARF2, HYAL4, PTCHD1, ANKFN1, DOK5, OR52H1, RASSF4,
GRN, P3H1, RUSC2, PKNOX1, EIF4A3, GNRHR, CFAP299, LRRC18, ADAMTS10, TRAPPC5, MTRES1, OPN1LW, PNMA5, AOC2, OR6N1, FCER1G, MAP6, ABCF2, CUEDC2, FANCC, ZMAT5, WNT3, SLC22A3, TM2D3, ZNF521,
AQP8, HELB, CNR2, H2BC18, SCG3, SEPTIN5, STARD5, MIX23, SPRYD3, MPDU1, CSDC2, CRB1, GPATCH8, PPP2R2B, HDAC5, PRPF38B, SNX9, NCOR1, DYNLT5, DUSP11, A1CF, IL11RA, MRPL13, CDK14, RUNX1,
AGGF1, CTSF, DYRK1A, LDHD, GJA8, CARD19, PDRG1, L1CAM, SLC12A7, ETFB, SLC49A4, PTGER4, BACE1, XCL1, BNIP3L, ABCB4, DOK2, CACNB2, TRNP1, VPS4A, GNL3, LDHC, RIIAD1, MRPL57, GPR4,
ACTL6A, TEDC2, SAXO5, TMEM165, SLC24A1, SIRT4, SUPT4H1, CCDC71L, TFPI, MSTO1, LDAH, ZNF764, HSD17B10, MFAP2, SLC7A5, RPS27A, MAP7D3, FAM78B, SLC38A11, MEAF6, SPMIP3, TINF2, IGFBP3, SLC36A4, SLC15A3,
ESD, BCL2L2, PPP2R5B, C11orf86, TRIM37, MRPL17, CEP55, NAA80, AKT1, SIRT5, APOC2, NOTCH4, SBDS, HGD, PHLPP2, NARS1, COQ4, BLVRA, IL1RAPL2, BCKDK, KLK3, PCNP, KYAT1, ADH4, COA3,
TEX55, DPYSL4, CTTN, FGF19, HINT3, ZNF691, PRXL2B, NRBP1, SMPDL3B, GCNT2, PUF60, LRP1B, MAGEB18, SLC27A4, GPR179, CLEC10A, CDK16, MRAP2, ZNF865, PRR5L, PAF1, SEMA6D, IL1RN, DCDC2, PLIN3,
GPX4, PCNA, OPTN, CYS1, CNGA1, SCN10A, C4orf51, CNTNAP4, SPTSSB, FABP3, UBXN2A, MAFK, GIMAP4, TUBGCP6, PPP6R3, PEBP1, MRPS12, ITSN1, ECH1, ETV6, HECTD2, NTSR2, IMMP2L, PLEKHF2, ACP7,
GALNT15, EMG1, TLE2, SPRR1A, ETNK2, PALM2AKAP2, FIGN, KRT84, SCEL, GATAD2A, B3GNT4, MPP4, CHAF1B, MRPL18, OR13J1, VPREB3, MINAR1, PCDHA12, FASTKD4, AGAP1, WEE1, SLC6A1, OGDH, EXOSC7, CYB561D2,
ESRRG, PLG, SNX10, LTAP1, TGIF2LX, PNPO, CRTAC1, RPL24, XBP1, NVL, AKR7A2, LIPM, PRR18, TRAPPC2, CLNK, ADAMTS16, SLC16A5, DND1, OTUD4, BCAS3, PLEK, WDR25, CERS3, WRNIP1, MAP1S,
PAK1IP1, DHRS11, FAN1, VPS28, KLF4, IPO4, EXOC5, ENTPD2, HNRNPF, RAB7A, CPA1, VPS37A, BANF2, STAT6, AGPAT3, SLC67A1, WDR74, YDJC, MS4A13, CERS2, POC1B, RAD51, MTHFR, SCARB2, RTP2,
LIPH, SYT9, COQ7, ABCC12, CMA1, RASSF8, AGO1, SMC1B, UGT8, DKK2

Low expression (804):
GBGT1, SAXO2, KRT75, TIPE2, CCDC80, MECOM, QTRT1, SHLD2, F2RL3, MTR, FBXL20, ETV1, CRTC1, NEK3, CFAP69, INSM1, MSRB3, SRSF7, CALHM6, ANKRD45, SLCO5A1, ZMYND10, SPIN4, ATP6V1G3, HNRNPA2B1,
IGHMBP2, EIF2A, PPP1R3G, ORMDL2, MTMR12, NOC4L, EYA2, DUOX1, CCDC12, PSMD11, IGFBPL1, DNAH10, VWC2, TEKT5, ADAM21, GPN1, SSX2IP, SH3TC2, MCL1, SECISBP2, ZGRF1, ZNF507, ST8SIA2, CEP57, CFAP96,
MMP10, HARBI1, LPCAT2, HPD, GIT1, RBM28, ZNF646, GEMIN8, SCAMP4, MAB21L4, IGSF6, SLC25A14, SRSF9, CPA2, CSE1L, STK35, GPR63, NKAPL, TNFRSF1A, SCUBE1, SEPHS2, ERICH6B, SCAMP2, GKN2, BAG4,
VEGFC, HRH3, HPGDS, KLRG2, PDS5B, RAD54L2, DRP2, ADIPOR1, TAF1C, HHIPL1, AP1S2, RUNDC3B, MED9, AMBRA1, KCNK5, DNAAF3, ALOXE3, ZFP92, IFT22, ACSS1, FCER1A, GAPDHS, DNAJC28, GPAT4, ARSJ,
LYAR, ARB2A, ZIC3, DRC5, DZIP1L, SLC43A3, GALK2, GNRH1, FCGBP, CDC40, TMEM102, RO60, ODAD2, IWS1, SSH1, DDX46, REV1, EXOC3L1, ATXN3, CAV2, ING4, PLA2G4D, AASDH, PMPCA, TOX4,
NUDT13, ARFRP1, WWC2, TRMT44, VASN, ARL14EPL, UNC13D, TRIM65, POLR2E, RIC8A, CCDC60, PHF3, GLMN, CUX2, ZNF580, ZNF583, MLIP, PKP2, TNXB, ADGRF4, SF3B5, USP13, NFATC4, MAGI2, ANKRD26,
CENPK, TCTN2, BABAM2, USP15, TMCO5A, PFKFB4, MSC, TBC1D22B, JPH1, NAAA, DDX28, ADAD1, PHACTR2, SAP30L, TET3, FAM228B, RNF146, WDR45B, TMEM71, PHC3, PCDHGA5, MTIF3, ATP6V1C1, CA11, TUFT1,
TEX46, STAG3, JHY, APOH, ITPRIPL1, C11orf68, KLC3, ADAM2, HEBP1, TACC3, DARS2, SRA1, DNAH5, ZBTB33, KATNIP, PIGA, C1orf146, TIMM10B, MOB3C, SEPTIN9, TMED7, S100A14, ARF4, SP2, CARF,
ANKS1A, KLK8, KIAA0232, TMOD1, TNMD, TUT4, GABBR1, LGALSL, MMP25, PRXL2C, KRT80, LKAAEAR1, SLC46A1, ZNF235, APOA1, RRN3, MMP13, MTDH, ECD, AFG2A, SMARCC1, CCDC9B, CDHR5, NOG, MOCS3,
ATP9A, RAB4A, UPK2, WDR76, PELP1, SELENOO, CHMP6, ZNF335, DCTN2, AREL1, TBCCD1, SCUBE2, KLK7, TMEM86A, RRP1B, GARIN2, PEBP4, DBX2, SIRPA, PGM5, SAPCD2, CSAD, CFAP90, CEP164, ZNF416,
POR, DNAAF19, NAT9, MBD3, ADORA2B, PRR15, MAPK15, CDKL3, GPR12, PHIP, NFKBIZ, UBE3D, CDH17, CALB1, MESP2, FAM185A, PHF2, TRIM45, FXN, MNAT1, CFAP221, FAM171A1, SLC25A16, TXK, RAPGEFL1,
CEP192, TTC28, RP9, FGF9, ZNF319, HEATR3, PASK, USP44, CNOT6, YIPF6, FBXW10, RIN3, DCUN1D3, WDR35, CLMB, RAPGEF3, DGKI, RBM41, TIMM9, PPP6R1, CAPN13, ERI2, TFIP11, SUN1, ROMO1,
ZNF48, TMEM8B, FMC1, CTBP2, CYP7B1, EGR2, ZNF775, NUDT11, C1QTNF5, USP36, WARS2, PCGF5, LRP12, OR10P1, PKIB, MRPL52, C3orf62, PYROXD2, CA7, GSE1, TSNAXIP1, MRPL38, ZNF322, REM2, GJA3,
SNIP1, ATL2, VIPAS39, PSPN, RBM34, GPBP1L1, ENAM, VGLL3, SERTAD1, FCN1, EIF5B, ROR2, CAMK1, SLC39A2, MAX, RPRD2, RCOR2, USP30, ZNF287, FGD4, KRT36, PLEKHA4, METTL5, DNASE2B, SACK1A,
CCDC73, ORAI2, MANBAL, TDRP, FYRD1, SUN5, ODF1, FBXL14, CNOT2, ACR, ZPBP, SPATA19, RBP2, C2orf80, CDHR1, PARP2, HTR7, ZFP82, CWC27, LTBR, SERTAD3, THBS1, KCNK2, SLC12A9, ZFP36L2,
CDK8, LAPTM4B, ZNF512B, LIPK, WSCD2, DSG1, CCDC187, TRIAP1, LOC728763, BFSP2, PXDN, TP53I11, DNAI3, KCND1, CNTROB, THOC2, SMARCE1, SLC60A2, DPM1, HNRNPM, OR5AR1, CKMT2, PRKCG, RBM22, SOWAHD,
BOLA3, SUGP2, TWIST1, SPHKAP, SMAD2, SLC15A5, MLEC, RASGEF1A, ARPC5L, NAT10, NPM2, NEK4, BHLHA9, TMEM42, IRF2BPL, WTAP, DNAJC14, TRIM38, TXNDC9, RAB5B, RPS16, RDM1, RAB38, CCDC148, SF3B3,
HSF1, MARK3, FURIN, TIMMDC1, ACOX2, KAT7, MBOAT2, TMEM252, LIMD2, ADCK2, PHRF1, ARPP19, COL23A1, S100A13, H2AZ2, ADAM10, KLF9, MTERF3, EIF1AX, PYROXD1, POLDIP3, FAM117A, RAB19, DLC1, STPG3,
TAOK3, FREY1, KCNB2, ARAP3, PDAP1, TTPAL, HFE, OSTN, SPATA18, CLIP1, SRCAP, B9D1, RAB39B, SOX30, OARD1, PHF5A, CXCR5, TNKS2, VARS2, NEK7, KAT6A, LHX2, RUMY1, HMGXB4, APEX1,
CIPC, CENPI, MTA2, TEPSIN, LYPD6, TTLL8, TMEM132D, ECHDC2, RNF133, METTL24, ZNF408, SEZ6L, GDA, GFER, ATP5MF-PTCD1, STAC, DUSP28, SCO1, PTPRK, GKN1, PDZD8, FAM81A, AKAP7, RPS19BP1, DNAJB5,
UHRF2, RPF1, PRM3, ZDHHC1, ZDHHC24, AMDHD1, KCTD13, CFAP184, PAQR9, PDPN, ATF7IP2, THADA, NABP1, CDK12, MPHOSPH10, EVI5, MYBPC1, MIEF1, PRKCE, SKA1, ZFP28, ZC3H18, TERF2, TUSC1, C1orf198,
FBXL9P, TM9SF2, SPOUT1, FLVCR1, SPHK2, DIMT1, PCDH8, TSPAN7, BUD23, LRIG3, SERPINB7, NLN, RECQL, AP4S1, CDH26, EID2, LYPD6B, PSCA, RAI2, TET1, CFAP107, FZD1, DNAH2, TAS2R14, RGR,
C1orf210, TWF1, CTSG, ACOT1, SPOCK1, PRAG1, HOXC10, HELZ, KCNK4, C5orf15, LALBA, SERPINE2, KCNS3, CSDE1, RETREG3, CBL, PKD2, TMCO6, SNAI3, CACNG3, GCM1, PCGF2, REL, AMER3, GAREM1,
TOPBP1, GPBP1, PRRG4, VIPR1, PLPP6, TMTC1, ATP23, ZC3H7B, PNCK, LOC152586, SPACA4, ORC2, GABRG2, PRSS46P, MOXD1, EHD1, SLK, FLT4, ZGPAT, C8orf82, CDC42BPB, MAPRE3, MRM1, BCL2L15, CDX1,
KCNS2, REV3L, NXT1, COA5, COG7, VRK1, DDX54, TAS2R31, PHF13, ACTL7A, PRXL2A, PMEL, THSD7A, ARHGAP6, PSRC1, SLC19A3, MYOF, DIRAS2, PPP1R14B, KCNG1, XPOT, FBXO22, TMEM60, ALKBH5, ZNF329,
VCPKMT, MRPS33, SEPTIN12, IL40, RTBDN, ZNF787, TRIM54, PHAX, UTS2R, FMO3, NSUN7, EVC2, LILRB4, TAB1, WASF3, F13B, SHISA5, SATB2, U2SURP, KLF10, GPR39, GPR137C, HOXD1, MAD2L2, TRPM5,
MPP2, TLCD3A, SQLE, IRAK3, SDHAF2, NUDT19, C9orf78, HYCC1, TCEAL5, CAND1, ABO, NPY2R, SUGCT, SYNGAP1, RRAGA, CHTF8, DHX37, TRPM8, SAXO4, GALNT13, GFY, GLCE, RPP25, WDFY1, UROS,
DYTN, IFT20, RAP1GAP2, YME1L1, ZFAND1, XK, DOT1L, MTMR2, TNFSF8, ENKUR, INF2, DAZ2, NCR1, PRRG2, TERT, GIMAP1-GIMAP5, BRPF1, FAM161A, TEX56P, GMEB2, SYCP1, CELF5, HOXC5, CIB4, PIEZO2,
APBB1IP, PSMD13, IL23A, LHX6, KLF14, HEXD, SLC35G6, YJU2B, STK38, PHF21A, PLPP5, CNDP2, FOXK1, IMP4, RAB8B, SMYD5, DCTN6, PLA2G3, MSANTD1, LTV1, TMEM263, EP300, SLITRK1, SPATS2L, RNF220,
SLC24A5, ZDHHC18, ING1, PRSS27, FCRL1, CRKL, POLR1B, KRT39, CYSLTR2, NEU3, DSCC1, CCDC181, RMDN3, SNX18, DDX27, PI16, RPS4Y1, WDR54, DLG2, TRH, SRL, RNASE11, LHPP, RBMX, KIF6,
CALU, CXCR6, NEUROD4, ZNF592, C6orf163, GPR161, CCDC9, DSC1, DUSP9, ARL13B, GSDMD, GANC, DDHD2, RUVBL2, PDS5A, RP2, VPS33B, FXR2, TRPA1, ARL6IP5, RAB3GAP2, SURF6, TIMM21, TRMT1L, CCDC121,
CCDC43, VAMP4, RIPK1, WDR17, H3C8, GDPD1, NAGK, UNC79, SLC2A8, OSM, ENTREP2, RYBP, CERS6, USP27X, LOC390937, LRFN4, OLFM4, CSTPP1, CREBBP, NOTCH1, QTRT2, ZNF627, THAP12, GFOD2, CENPP,
SPP2, BORCS8, MAGI3, RAB4B
